Organism: Homo sapiens
Source: Enrichr library Rummagene signatures
Set type: gene sets mined from supplementary tables of open-access papers
Resource: https://rummagene.com/

Labelled down (20):
CACNA1B, CACNA1D, CAMK2A, CAMK2B, GRIA1, GRIA2, GRIA3, GRIA4, GRIN2A, GRIN2B, KCNJ3, KCNJ6, MAOB, MAPK10, MAPK13, PLCB1, PLCB4, PPP1R1B, PRKCB, SCN1A

Set: PMC7772531-mmc1.xlsx-DOWN ACBRI371 CPT-Dopaminergic Synapse
Study: PMC7772531
